TG(22:1(13Z)/22:5(4Z,7Z,10Z,13Z,16Z)/20:2n6)
Homo sapiens, Harmonizome dataset HMDB Metabolites of Enzymes

Link: http://www.hmdb.ca/metabolites/HMDB51786
Set type: metabolite
Association: protein-metabolite associations by manual literature curation
Measurement: association by literature curation

Genes (34):
- PNPLA3 (patatin like domain 3, 1-acylglycerol-3-phosphate O-acyltransferase)
- LPL (lipoprotein lipase)
- CPT2 (carnitine palmitoyltransferase 2)
- MOGAT1 (monoacylglycerol O-acyltransferase 1)
- CETP (cholesteryl ester transfer protein)
- LIPF (lipase F, gastric type)
- DGAT1 (diacylglycerol O-acyltransferase 1)
- PLB1 (phospholipase B1)
- APOA5 (apolipoprotein A5)
- PNLIPRP1 (pancreatic lipase related protein 1)
- LIPA (lipase A, lysosomal acid type)
- P4HB (prolyl 4-hydroxylase subunit beta)
- MGLL (monoglyceride lipase)
- PNPLA4 (patatin like domain 4, phospholipase and triacylglycerol lipase)
- CPT1B (carnitine palmitoyltransferase 1B)
- DGAT2 (diacylglycerol O-acyltransferase 2)
- PNLIPRP2 (pancreatic lipase related protein 2 (gene/pseudogene))
- CEL (carboxyl ester lipase)
- CD36 (CD36 molecule (CD36 blood group))
- MOGAT3 (monoacylglycerol O-acyltransferase 3)
- LIPG (lipase G, endothelial type)
- SLC27A1 (solute carrier family 27 member 1)
- LIPE (lipase E, hormone sensitive type)
- PNLIP (pancreatic lipase)
- CPT1A (carnitine palmitoyltransferase 1A)
- APOC3 (apolipoprotein C3)
- APOE (apolipoprotein E)
- CES1 (carboxylesterase 1)
- APOA1 (apolipoprotein A1)
- APOB (apolipoprotein B)
- APOA4 (apolipoprotein A4)
- LIPC (lipase C, hepatic type)
- MTTP (microsomal triglyceride transfer protein)
- MOGAT2 (monoacylglycerol O-acyltransferase 2)
